Regulator: GMEB1 (glucocorticoid modulatory element binding protein 1)
Species: Homo sapiens
Database: RegNetwork

Targets (12):
- CASP8 (caspase 8)
- SNIP1 (Smad nuclear interacting protein 1)
- GMEB1 (glucocorticoid modulatory element binding protein 1)
- GMEB2 (glucocorticoid modulatory element binding protein 2)
- ATF7IP (activating transcription factor 7 interacting protein)
- CASP9 (caspase 9)
- SMAD1 (SMAD family member 1)
- UBE2I (ubiquitin conjugating enzyme E2 I)
- CREBBP (CREB binding lysine acetyltransferase)
- TRIM63 (tripartite motif containing 63)
- SMAD3 (SMAD family member 3)
- NCOA2 (nuclear receptor coactivator 2)
